Organism: Homo sapiens
Source: Enrichr library BioPlex 2017
Set type: proteins that physically interact with the named protein or belong to its complex
Resource: http://bioplex.hms.harvard.edu/

Genes (10):
- CRISP2 (cysteine rich secretory protein 2)
- SUSD4 (sushi domain containing 4)
- CLU (clusterin)
- HTR3A (5-hydroxytryptamine receptor 3A)
- NLGN3 (neuroligin 3)
- DKKL1 (dickkopf like acrosomal protein 1)
- B3GAT3 (beta-1,3-glucuronyltransferase 3)
- TTC5 (tetratricopeptide repeat domain 5)
- LYZL2 (lysozyme like 2)
- ST8SIA4 (ST8 alpha-N-acetyl-neuraminide alpha-2,8-sialyltransferase 4)

Gene set: NLGN2
